Organism: Homo sapiens
Source: Gene Ontology annotations
Aspect: cellular component
Evidence codes: IDA direct assay

Genes annotated directly (2):
- AHR: is active in, IDA (occurs in nucleus) PMID:34521881
- ARNT: is active in, IDA (occurs in nucleus) PMID:34521881

GO term: nuclear aryl hydrocarbon receptor complex
An aryl hydrocarbon receptor (AhR) complex found in the nucleus; ; consists of ligand-bound AhR and the aryl hydrocarbon receptor nuclear translocator (ARNT).
Identifier: GO:0034753
Synonyms: nuclear AhR complex; nuclear AHRC
Parent terms: is a aryl hydrocarbon receptor complex; is a nuclear protein-containing complex
